# E2F7 (E2F transcription factor 7)

Organism: Homo sapiens
Source: TransmiR v3, ChIP-seq

Level 1: binding at a predicted promoter (26):
- hsa-mir-30a
- hsa-mir-7-3
- hsa-mir-12136
- hsa-mir-486-1
- hsa-mir-6773
- hsa-let-7a-1
- hsa-mir-5188
- hsa-mir-6825
- hsa-mir-422a
- hsa-mir-4746
- hsa-let-7d
- hsa-mir-3124
- hsa-let-7f-1
- hsa-mir-1179
- hsa-mir-7976
- hsa-mir-7-1
- hsa-mir-4793
- hsa-mir-149
- hsa-mir-1302-10
- hsa-mir-7-2
- hsa-mir-3605
- hsa-mir-6857
- hsa-mir-3143
- hsa-mir-4503
- hsa-mir-153-1
- hsa-mir-4784

Level 2: binding at a promoter supported by high-throughput data (12):
- hsa-mir-106b
- hsa-mir-25
- hsa-mir-2909
- hsa-mir-3122
- hsa-mir-4461
- hsa-mir-4485
- hsa-mir-4517
- hsa-mir-4747
- hsa-mir-548d-1
- hsa-mir-6816
- hsa-mir-6859-3
- hsa-mir-93
